Organism: Canis lupus familiaris
Source: Gene Ontology annotations
Aspect: biological process
Evidence codes: IBA biological aspect of ancestor; IEA electronic annotation

Genes annotated directly (2):
- SCN10A (sodium voltage-gated channel alpha subunit 10): involved in, IBA
- SCN2B (sodium voltage-gated channel beta subunit 2): involved in, IBA; IEA

Genes annotated directly: involved in, IEA (9):
CACNA1D, SCN3B, SCN5A, A0A8I3MQN7, CACNA2D1, SCN1B, SCN1A, PKP2, KCNE2

Further genes annotated to more specific terms (11):
A0A8I3P4I4, A0A8I3PYI8, CACNB2, DLG1, KCNA5, KCNE3, KCNE5, KCNH2, KCNJ8, KCNQ1, SNTA1

GO term: cardiac muscle cell action potential involved in contraction
An action potential that occurs in a cardiac muscle cell and is involved in its contraction.
Identifier: GO:0086002
Parent terms: is a cardiac muscle cell action potential; part of cardiac muscle cell contraction
Child terms with annotated genes: ventricular cardiac muscle cell action potential (14); atrial cardiac muscle cell action potential (6)
